Organism: Mus musculus
Source: Enrichr library MGI Mammalian Phenotype 2017
Set type: genes associated with a phenotype

Genes (19):
Brip1, Cep63, Ctcfl, Dmrtc2, Ebf2, Kit, Lhcgr, Lrat, Ncoa1, Nek1, Oca2, Psmc3ip, Pum1, Sh2b1, Slc4a2, Tgfb2, Trp53, Tsx, Wwox

Set: MP:0001940 testis hypoplasia
